# 1,5-anhydro-D-fructose reductase activity

Organism: Macaca mulatta
Source: Gene Ontology annotations
Aspect: molecular function
Evidence codes: IEA electronic annotation

Catalysis of the reaction: 1,5-anhydro-D-glucitol + NADP+ = 1,5-anhydro-D-fructose + H+ + NADPH.

Genes annotated directly (1):
- AKR1E2 (aldo-keto reductase family 1 member E2): enables, IEA

Identifier: GO:0050571
Parent terms: is a oxidoreductase activity, acting on the CH-OH group of donors, NAD or NADP as acceptor
